# FZD6

Organism: Homo sapiens
Source: Harmonizome dataset Pathway Commons Protein-Protein Interactions
Set type: interacting protein
Association: protein-protein associations from low-throughput or high-throughput protein-protein interaction data
Measurement: association by data aggregation

frizzled class receptor 6. This gene represents a member of the 'frizzled' gene family, which encode 7-transmembrane domain proteins that are receptors for Wnt signaling proteins. The protein encoded by this family member contains a signal peptide, a cysteine-rich domain in the N-terminal extracellular region, and seven transmembrane domains, but unlike other family members, this protein does not contain a C-terminal PDZ domain-binding motif. This protein functions as a negative regulator of the canonical Wnt/beta-catenin signaling cascade, thereby inhibiting the processes that trigger oncogenic transformation, cell proliferation, and inhibition of apoptosis. Alternative splicing results in multiple transcript variants, some of which do not encode a protein with a predicted signal peptide.[provided by RefSeq, Aug 2011] (NCBI Entrez Gene Database, 8323)

Genes (42):
- GNG13 (G protein subunit gamma 13)
- APC (APC regulator of Wnt signaling pathway)
- WNT4 (Wnt family member 4)
- ARRB2 (arrestin beta 2)
- WNT3A (Wnt family member 3A)
- SFRP1 (secreted frizzled related protein 1)
- CSNK1G1 (casein kinase 1 gamma 1)
- PPP2R5A (protein phosphatase 2 regulatory subunit B'alpha)
- GNAQ (G protein subunit alpha q)
- ZNRF3 (zinc and ring finger 3)
- GNB1 (G protein subunit beta 1)
- SAG (S-antigen visual arrestin)
- GNG12 (G protein subunit gamma 12)
- GNG4 (G protein subunit gamma 4)
- AXIN1 (axin 1)
- GNG5 (G protein subunit gamma 5)
- GNA11 (G protein subunit alpha 11)
- GNB4 (G protein subunit beta 4)
- ARRB1 (arrestin beta 1)
- GNB3 (G protein subunit beta 3)
- GNA15 (G protein subunit alpha 15)
- GNG10 (G protein subunit gamma 10)
- DACT1 (dishevelled binding antagonist of beta catenin 1)
- CTNNB1 (catenin beta 1)
- GNG8 (G protein subunit gamma 8)
- CAV1 (caveolin 1)
- PI4K2A (phosphatidylinositol 4-kinase type 2 alpha)
- DVL2 (dishevelled segment polarity protein 2)
- GNG7 (G protein subunit gamma 7)
- GNG2 (G protein subunit gamma 2)
- RNF43 (ring finger protein 43)
- LRP6 (LDL receptor related protein 6)
- UBC (ubiquitin C)
- GNG3 (G protein subunit gamma 3)
- GNA14 (G protein subunit alpha 14)
- DVL3 (dishevelled segment polarity protein 3)
- ARR3 (arrestin 3)
- LRP5 (LDL receptor related protein 5)
- GNB2 (G protein subunit beta 2)
- ELAVL1 (ELAV like RNA binding protein 1)
- DVL1 (dishevelled segment polarity protein 1)
- USP8 (ubiquitin specific peptidase 8)

Link: http://www.ncbi.nlm.nih.gov/gene/8323
